Organism: Homo sapiens
Source: miEAA, miRWalk GO mature

microRNAs (40):
hsa-let-7a-5p, hsa-let-7b-5p, hsa-miR-122-5p, hsa-miR-125b-5p, hsa-miR-1260b, hsa-miR-1301-3p, hsa-miR-130b-3p, hsa-miR-133a-3p, hsa-miR-133b, hsa-miR-148a-3p, hsa-miR-17-5p, hsa-miR-183-5p, hsa-miR-186-5p, hsa-miR-18a-3p, hsa-miR-192-5p, hsa-miR-193b-3p, hsa-miR-215-5p, hsa-miR-221-3p, hsa-miR-222-3p, hsa-miR-23a-3p, hsa-miR-24-3p, hsa-miR-26b-5p, hsa-miR-296-3p, hsa-miR-30a-5p, hsa-miR-30c-5p,
hsa-miR-3187-3p, hsa-miR-320a-3p, hsa-miR-324-3p, hsa-miR-326, hsa-miR-328-3p, hsa-miR-330-3p, hsa-miR-34a-5p, hsa-miR-423-3p, hsa-miR-423-5p, hsa-miR-484, hsa-miR-766-3p, hsa-miR-769-5p, hsa-miR-877-3p, hsa-miR-92a-3p, hsa-miR-935

microRNA set: GO0012501 programmed cell death
